# aspartate family amino acid catabolic process (GO:0009068)

Organism: Saccharomyces cerevisiae
Source: YeastEnrichr library GO Biological Process 2018
Set type: genes annotated to a Gene Ontology biological process

Genes (13):
- AAT1 (aspartate transaminase AAT1)
- ASP1 (asparaginase ASP1)
- ASP3-1 (asparaginase ASP3-1)
- ASP3-2 (asparaginase ASP3-2)
- ASP3-3 (asparaginase ASP3-3)
- ASP3-4 (asparaginase ASP3-4)
- CHA1 (L-serine/L-threonine ammonia-lyase CHA1)
- GLY1 (threonine aldolase GLY1)
- ILV1 (threonine ammonia-lyase ILV1)
- MBP1 (transcription factor MBP1)
- SWI4 (SBF complex DNA-binding subunit SWI4)
- SWI6 (transcriptional regulator SWI6)
- XBP1 (Xbp1p)
